# Acquired hemophilia

Organism: Homo sapiens
Source: Enrichr library Rare Diseases GeneRIF ARCHS4 Predictions
Set type: genes associated with a disease
Resource: https://www.ncbi.nlm.nih.gov/gene/about-generif

Genes (200):
ALOX5, FCGR3A, SELPLG, IL16, VSIR, MYO1G, VASP, LILRB3, NCF4, ARHGAP30, ARRB2, PPM1M, EVI2B, APOL3, CD3E, SH3BP1, STAT6, SLC15A3, ITGAL, TMC6, TRIM22, CD53, NLRC5, TLR8, PARP10,
CD4, HLA-C, TLR2, MX2, IL10RA, TAP1, SUN2, LILRB1, STXBP2, PIK3AP1, DPEP2, GRK2, HCK, PIK3CD, DEF6, MGAT1, MYO9B, CORO1A, CD302, TYMP, GNAI2, RUNX3, ARHGAP9, DHX58, PTPN6,
GIMAP4, C5AR1, CSK, TFEB, TNFRSF1B, ADCY7, RP5-966M1.6, RPS6KA1, GIMAP8, ITGAM, RGS14, NINJ1, DOCK8, TNFRSF14, SECTM1, EFHD2, CCR1, DOCK2, IRF9, AOAH, SPI1, RASAL3, IRF5, FGD3, CYBA,
WAS, MOB3A, APOL6, NCF2, CDC42SE1, TNIP1, NCKAP1L, FGD2, RHOG, DOK2, RASSF5, JAK3, MYD88, CASP4, IRF1, FGL2, NOD2, CTSS, ABTB1, BTN3A1, ARHGEF1, RAC2, CYTH1, CYTH4, MYO1F,
DENND1C, VAV1, ICAM3, PTPRC, SIPA1, ADAM8, LRG1, SBNO2, HCLS1, JAML, CFP, SASH3, GPSM3, AQP9, LILRB2, SMAP2, MPEG1, BCL3, ADA2, PARVG, LILRA6, UNC93B1, RIN3, GBP2, GMIP,
LITAF, IL4R, ARAP1, LAPTM5, IL6R, NCF1B, FCGRT, SQOR, IL17RA, PTAFR, WIPF1, NCF1C, CCDC88B, RNF166, NFAM1, NCF1, PLEKHO2, LGALS9, FPR1, MAN2B1, OSCAR, LCP1, CD37, C2, ADGRE5,
HLA-E, PILRA, TBC1D10C, HLA-DPB1, TYK2, PRKCD, LCP2, PSTPIP1, BTN3A3, SAMHD1, PIK3R5, NADK, ITGAX, ARHGAP4, TCIRG1, SIGLEC9, CASP1, FMNL1, CTDSP1, CYP4F3, ARHGAP27, TEP1, RASGRP2, ACSL1, OGFR,
APBB1IP, PLCB2, TNFAIP2, NBEAL2, PSD4, LYN, LRCH4, ARHGAP45, CSF2RB, TMEM127, APOBR, LSP1, KLF13, ABCA7, FGR, HLA-A, AKNA, SIGLEC1, ARHGAP25, LRRC25, PPP1R18, HLA-B, TGFB1, STX11, THEMIS2
